RAMP2-AS1
Homo sapiens, Enrichr library lncHUB lncRNA Co-Expression

Set type: genes whose expression correlates most with the named gene across public RNA-seq samples
Resource: https://amp.pharm.mssm.edu/lnchub/

Genes (100):
ADAM22, ANGEL2, ANKRD26, ANKRD40, APBB2, ARHGAP31, ARHGAP35, ARNT2, BTRC, C21orf140, CDH20, CDKN1B, CEP68, CLASP2, CLSTN2, CNRIP1, CNTFR, DCHS1, DENND5A, DNAJC18, EBF1, ESR1, EXD2, FAM110B, FAM168A,
FBXL7, FGF2, GAB1, GALNT13, GAREM2, GFRA1, GLI3, GRIK4, ITSN1, KCNIP2, KCTD12, KCTD3, KIDINS220, LDLRAD3, LDLRAD4, LOC102723451, LPL, LRIG1, MAGI2, MAPT, MATR3, MPDZ, MPP2, NCOA1, NFIX,
NLGN2, NOVA1, NUP133, OPHN1, PABPC5, PBX1, PGBD1, PIP4K2B, POU6F1, PREX1, PTPRA, PTPRT, PWWP3A, RAB30, RABEP1, RAMP2, RBSN, RFTN2, RND2, RTL6, SALL2, SAP30L, SCAF8, SPARCL1, SPIN3,
SRPK2, SYTL4, TLCD5, TMEM31, TNRC6C, TRIL, TRIM23, TRO, TRPS1, TTC3, ULK2, WASF3, ZBTB47, ZCCHC18, ZCCHC24, ZDHHC17, ZEB1, ZKSCAN2, ZNF181, ZNF24, ZNF510, ZNF555, ZNF843, ZNF853, ZSCAN26
